# Mullerian duct regression

Organism: Bos taurus
Source: Gene Ontology annotations
Aspect: biological process
Evidence codes: IBA biological aspect of ancestor; IEA electronic annotation; ISS sequence or structural similarity

The process in which the Mullerian ducts, primordia of the oviducts, uterus and upper vagina, undergo regression in male embryos.

Genes annotated directly (1):
- AMH (anti-Mullerian hormone): involved in, IBA; IEA; ISS

Identifier: GO:0001880
Parent terms: is a developmental process involved in reproduction; is a anatomical structure regression; part of male sex differentiation
